# cutaneous leishmaniasis

Organism: Saccharomyces cerevisiae S288C
Source: Alliance of Genome Resources disease annotations
Evidence codes: IEA electronic annotation

A leishmaniasis that involves skin infection caused by Leishmania species, resulting in one or more cutaneous lesions.

Associated genes (6):
- CTA1 (catalase A): marker via orthology, IEA based on CAT (Hsa)
- CTT1 (catalase T): marker via orthology, IEA based on CAT (Hsa)
- SMF1 (divalent metal ion transporter SMF1): implicated via orthology, IEA based on SLC11A1 (Hsa)
- SMF2 (divalent metal ion transporter SMF2): implicated via orthology, IEA based on SLC11A1 (Hsa)
- SMF3 (putative divalent metal ion transporter SMF3): implicated via orthology, IEA based on SLC11A1 (Hsa)
- SOD1 (superoxide dismutase SOD1): marker via orthology, IEA based on SOD1 (Hsa)

Identifier: DOID:9111
Synonyms: American Leishmaniasis; Asian desert cutaneous leishmaniasis; Cutaneous Leishmaniases; leproid leishmaniasis; New World Leishmaniasis; Old World Leishmaniasis
Parent terms: is a leishmaniasis
